Set: heart trabecula morphogenesis
Species: Homo sapiens
Database: Harmonizome dataset GO Biological Process Annotations 2015
Description: The process of shaping a trabecula in the heart. A trabecula is a small, often microscopic, tissue element in the form of a small beam, strut or rod, which generally has a mechanical function. Trabecula are usually but not necessarily, composed of dense collagenous tissue. (Gene Ontology, GO_0061384)
Link: http://amigo.geneontology.org/amigo/term/GO:0061384
Set type: biological process

Genes (12):
- CCM2L (CCM2 like scaffold protein)
- DLL4 (delta like canonical Notch ligand 4)
- FOXH1 (forkhead box H1)
- HEG1 (heart development protein with EGF like domains 1)
- HEY1 (hes related family bHLH transcription factor with YRPW motif 1)
- HEY2 (hes related family bHLH transcription factor with YRPW motif 2)
- MED1 (mediator complex subunit 1)
- NKX2-5 (NK2 homeobox 5)
- NOTCH1 (notch receptor 1)
- NRG1 (neuregulin 1)
- RBPJ (recombination signal binding protein for immunoglobulin kappa J region)
- S1PR1 (sphingosine-1-phosphate receptor 1)
